Organism: Homo sapiens
Source: DSigDB
Evidence: text mining of abstracts

Genes named with it (1):
- AANAT (aralkylamine N-acetyltransferase): PMID 20404168, 24134674, 21995323, 20586889, 22331903, 22998587

Compound: N-Acetyl-5-hydroxytryptamine
